Organism: Homo sapiens
Source: Enrichr library PFOCR Pathways 2023
Set type: genes read from a pathway figure of a published paper
Resource: https://pfocr.wikipathways.org/

Genes (17):
- SRC (SRC proto-oncogene, non-receptor tyrosine kinase)
- PLP2 (proteolipid protein 2)
- ATF1 (activating transcription factor 1)
- MOS (MOS proto-oncogene, serine/threonine kinase)
- GRB2 (growth factor receptor bound protein 2)
- FYN (FYN proto-oncogene, Src family tyrosine kinase)
- CRK (CRK proto-oncogene, adaptor protein)
- BRAF (B-Raf proto-oncogene, serine/threonine kinase)
- ATF1-PS
- EIF4E (eukaryotic translation initiation factor 4E)
- PXN (paxillin)
- MYC (MYC proto-oncogene, bHLH transcription factor)
- VRK2 (VRK serine/threonine kinase 2)
- BAD (BCL2 associated agonist of cell death)
- MPI (mannose phosphate isomerase)
- SRF (serum response factor)
- ARAF (A-Raf proto-oncogene, serine/threonine kinase)

Set: PMC6928143 F6
Study: PMC6928143
